Organism: Homo sapiens
Source: Harmonizome dataset GeneRIF Biological Term Annotations
Set type: biological term
Association: gene-biological term associations from literature-supported statements describing functions of genes
Measurement: association by literature curation

Genes (7):
- COL1A1 (collagen type I alpha 1 chain)
- COL3A1 (collagen type III alpha 1 chain)
- RPGRIP1 (RPGR interacting protein 1)
- MTHFR (methylenetetrahydrofolate reductase)
- SLC6A4 (solute carrier family 6 member 4)
- ERBB2 (erb-b2 receptor tyrosine kinase 2)
- C4B (complement C4B (Chido/Rodgers blood group))

Set: fixation
